autosomal recessive intellectual developmental disorder 14
Danio rerio, Alliance of Genome Resources disease annotations

An autosomal recessive intellectual developmental disorder that has material basis in homozygous mutation in the TECR gene on chromosome 19p13.

Identifier: DOID:0081188
Synonyms: INTELLECTUAL DISABILITY, AUTOSOMAL RECESSIVE 14; mental retardation, autosomal recessive 14; MRT14; TECR-RELATED CONDITION
Parent terms: is a autosomal recessive intellectual developmental disorder
Evidence codes: IEA electronic annotation

Associated genes (2):
- tecra (trans-2,3-enoyl-CoA reductase a): implicated via orthology, IEA based on TECR (Hsa)
- tecrb (trans-2,3-enoyl-CoA reductase b): implicated via orthology, IEA based on TECR (Hsa)
